Organism: Homo sapiens
Source: Harmonizome dataset GO Biological Process Annotations 2023
Set type: biological process
Association: gene-biological process associations from curated gene annotations
Measurement: association by literature curation

Genes (11):
BBS4, CCDC120, CCDC68, CEP19, DCTN1, HOOK3, KIF3A, MAP1S, MBD1, NIN, NINL

Gene list: microtubule anchoring at centrosome
Any process in which a microtubule is maintained in a specific location in a cell by attachment to a centrosome. (Gene Ontology, GO_0034454)
Link: http://amigo.geneontology.org/amigo/term/GO_0034454
